Gene set: Genes with Mutations Associated with Age-Related Macular Degeneration
Species: Homo sapiens
Database: Enrichr library Elsevier Pathway Collection
Set type: genes taking part in a curated pathway
Resource: http://www.transgene.ru/disease-pathways/

Genes (25):
GSTM1, CETP, ERCC6, LIPC, CFHR1, VEGFA, TLR4, C2, PLEKHA1, ARMS2, APOE, CX3CR1, TLR3, HTRA1, FBLN5, CFH, C3, ABCA4, SERPING1, RAD51B, GSTT1, CFB, CFI, TIMP3, CFHR3
